Organism: Drosophila melanogaster
Source: FlyBase phenotype annotations (phenotypic class, or the anatomical structure affected)

Genes whose perturbation gives this phenotype (2):
- rho (rhomboid): rho<5> PMID:8426233
- insc (inscuteable): insc<3> PMID:7615665

Phenotype: muscle cell of abdominal 1 ventral oblique muscle 1
Any muscle cell (FBbt:00005074) that is part of some abdominal 1 ventral oblique muscle 1 (FBbt:00058487).
Identifier: FBbt:00000666
Synonyms: A1 VO1 cell
Parent terms: is a muscle cell of A1-7 ventral oblique muscle 1; is a abdominal 1 ventral oblique muscle cell; part of abdominal 1 ventral oblique muscle 1
